Disease: Alazami-Yuan syndrome
Species: Homo sapiens
Database: GenCC gene-disease validity submissions
Identifier: MONDO:0014931

Genes (1):
- TAF6 (TATA-box binding protein associated factor 6): limited (autosomal recessive, Labcorp Genetics (formerly Invitae)) PMID:25574841 PMID:32030742; strong (autosomal recessive, PanelApp Australia) PMID:25558065 PMID:25574841; supportive (autosomal recessive, Orphanet) PMID:25574841 PMID:32030742
